Set: uveitis
Species: Homo sapiens
Database: Harmonizome dataset GAD Gene-Disease Associations
Set type: disease
Association: gene-disease associations curated from genetic association studies
Measurement: genetic association by data aggregation from genome-wide association and other genetic association studies

Genes (11):
- CCL2 (C-C motif chemokine ligand 2)
- HLA-A (major histocompatibility complex, class I, A)
- HLA-C (major histocompatibility complex, class I, C)
- HLA-DQB1 (major histocompatibility complex, class II, DQ beta 1)
- HLA-DRB1 (major histocompatibility complex, class II, DR beta 1)
- IFNG (interferon gamma)
- IL10 (interleukin 10)
- LTA (lymphotoxin alpha)
- TNF (tumor necrosis factor)
- TNFRSF1A (TNF receptor superfamily member 1A)
- TNFRSF1B (TNF receptor superfamily member 1B)
